# Apoptotic cells, Embryonic fibroblasts

Organism: Mus musculus
Source: singleCellBase
Tissue: Embryonic fibroblasts

Markers, PMID 30712874 (37):
Ada, Ak1, Atf3, Blcap, Bmp2, Btg2, Cd82, Coq8a, Ddb2, Ephx1, Ercc5, Fgf13, Hspa4l, Ier5, Il1a, Inhbb, Irak1, Notch1, Pcna, Phlda3, Procr, Ptpn14, Ralgds, Rgs16, Rptor,
Rxra, Sat1, Serpinb5, Slc19a2, Slc7a11, Steap3, Stom, Tm4sf1, Tnni1, Trib3, Tspyl2, Zmat3

Papers: Optimal-Transport Analysis of Single-Cell Gene Expression Identifies Developmental Trajectories in Reprogramming
